Disease: megalencephaly-polydactyly syndrome
Species: Homo sapiens
Database: GenCC gene-disease validity submissions
Identifier: MONDO:0958279

Genes (1):
- MYCN (MYCN proto-oncogene, bHLH transcription factor): moderate (autosomal dominant, ClinGen) PMID:24705253 PMID:28969385; supportive (autosomal dominant, Orphanet) PMID:37710961
